GO term: lymphocyte mediated immunity
Species: Mus musculus
Database: Gene Ontology annotations
Description: Any process involved in the carrying out of an immune response by a lymphocyte.
Identifier: GO:0002449
Parent terms: is a leukocyte mediated immunity
Child terms with annotated genes: natural killer cell mediated immunity (44); T cell mediated immunity (38); B cell mediated immunity (188)
Aspect: biological process
Evidence codes: IEA electronic annotation

Genes annotated directly (1):
- Lyst (lysosomal trafficking regulator): involved in, IEA

Further genes annotated to more specific terms (257):
AI182371, Aicda, Aire, Arl8b, Batf, Bcl10, Bcl3, Btk, C1qa, C1qb, C1qc, C1ra, C1rb, C1s1, C1s2, C2, C3, C4a, C4b, C4bp, Card9, Ccr6, Cd19, Cd2, Cd226,
Cd40, Cd40lg, Cd46, Cd70, Cd74, Cd81, Cd8a, Cebpg, Cfh, Coro1a, Cr1l, Cr2, Crp, Csf2rb, Csf2rb2, Ctsc, Ctsh, Ebag9, Emp2, Ephb6, Ercc1, Exo1, Exosc3, Exosc6, Fas,
Fcer1a, Fcer1g, Fcer2a, Fcgr1, Fcgr2b, Fcgr3, Fcgr4, Fcmr, Fcrlb, Foxp3, Gata3, Gfus, Grb2, Gzmb, Gzmc, Gzmm, H2-DMa, H60b, H60c, Hc, Hcst, Hprt1, Hspd1, Icam1, Icosl,
Igh-J, Igh-VJ558, Igh-VX24, Igha, Ighd, Ighe, Ighg, Ighg1, Ighg2a, Ighg2b, Ighg2c, Ighg3, Ighm, Ighv1-11, Ighv1-12, Ighv1-15, Ighv1-16, Ighv1-22, Ighv1-23, Ighv1-24, Ighv1-26, Ighv1-31, Ighv1-34, Ighv1-39, Ighv1-4,
Ighv1-42, Ighv1-43, Ighv1-47, Ighv1-5, Ighv1-50, Ighv1-53, Ighv1-54, Ighv1-55, Ighv1-56, Ighv1-58, Ighv1-61, Ighv1-62-3, Ighv1-63, Ighv1-64, Ighv1-66, Ighv1-67, Ighv1-7, Ighv1-72, Ighv1-75, Ighv1-76, Ighv1-77, Ighv1-78, Ighv1-80, Ighv1-81, Ighv1-82,
Ighv1-84, Ighv1-85, Ighv10-1, Ighv10-3, Ighv11-1, Ighv11-2, Ighv12-3, Ighv13-2, Ighv14-1, Ighv14-2, Ighv14-3, Ighv14-4, Ighv16-1, Ighv2-2, Ighv2-3, Ighv2-4, Ighv2-5, Ighv2-6, Ighv2-6-8, Ighv2-7, Ighv2-9, Ighv2-9-1, Ighv3-1, Ighv3-3, Ighv3-4,
Ighv3-5, Ighv3-6, Ighv3-8, Ighv4-1, Ighv5-12, Ighv5-12-4, Ighv5-16, Ighv5-17, Ighv5-4, Ighv5-6, Ighv5-9, Ighv6-3, Ighv6-4, Ighv6-5, Ighv6-6, Ighv6-7, Ighv8-11, Ighv8-12, Ighv8-13, Ighv8-2, Ighv8-4, Ighv8-5, Ighv8-6, Ighv8-8, Ighv8-9,
Ighv9-1, Ighv9-2, Ighv9-3, Ighv9-4, Iglc1, Iglc2, Iglc3, Igll1, Il13ra2, Il18, Il2rb, Il4ra, Il9, Il9r, Inpp5d, Irf7, Jag1, Kctd9, Kdm5d, Kif5b, Klrd1, Klre1, Klri1, Klri2, Klrk1,
Lig4, Mad2l2, Mlh1, Msh2, Msh6, Myd88, Myo1g, Nbn, Nectin2, Nfkbiz, Nkg7, Pcyt1a, Pik3cb, Pik3r1, Pirb, Plekhm2, Prdx1, Prf1, Prkcd, Ptpn6, Pvr, Rab27a, Raet1a, Raet1b, Raet1c,
Raet1d, Raet1e, Rftn1, Rnf168, Rnf19b, Rnf8, Sanbr, Serpinb9, Serpinb9b, Shld1, Shld2, Shld3, Slfn2, Snap23, Stx11, Stxbp2, Swap70, Tcirg1, Tigit, Tnfsf13, Traf3ip2, Treml4, Trex1, Tyrobp, Unc13d,
Ung, Vamp7, Vamp8, Vav1, Xrcc4, Zp3, Zp3r
